Pathway: pyrimidine deoxyribonucleotides de novo biosynthesis
Species: Saccharomyces cerevisiae
Database: YeastCyc, ConsensusPathDB

Genes (10):
CDC21 CDC8 DUT1 RNR1 RNR2 RNR4 TRX1 TRX2 TRX3 YNK1
